Organism: Mus musculus
Source: miEAA, miRBase Seed family mature

microRNAs (1):
mmu-miR-142a-3p

microRNA set: GUAGUGU
